actin nucleation (GO:0045010)
Homo sapiens, miEAA, GO Annotations indirect mature

microRNAs (92):
- hsa-miR-6843-3p
- hsa-miR-548s
- hsa-miR-483-5p
- hsa-miR-574-5p
- hsa-miR-4725-3p
- hsa-miR-548az-3p
- hsa-miR-4716-5p
- hsa-miR-4764-3p
- hsa-miR-3924
- hsa-miR-548o-3p
- hsa-miR-548t-3p
- hsa-miR-367-5p
- hsa-miR-3672
- hsa-miR-3150a-3p
- hsa-miR-8055
- hsa-miR-603
- hsa-miR-137-3p
- hsa-miR-3976
- hsa-miR-3675-3p
- hsa-miR-548ap-3p
- hsa-miR-129-5p
- hsa-miR-5572
- hsa-miR-4662a-5p
- hsa-miR-4701-5p
- hsa-miR-4755-3p
- hsa-miR-106a-3p
- hsa-miR-223-5p
- hsa-miR-4423-5p
- hsa-miR-5680
- hsa-miR-593-3p
- hsa-miR-6890-5p
- hsa-miR-6864-3p
- hsa-miR-3187-3p
- hsa-miR-193b-5p
- hsa-miR-411-5p
- hsa-miR-1277-5p
- hsa-miR-548a-3p
- hsa-miR-6848-3p
- hsa-miR-3163
- hsa-miR-3170
- hsa-miR-4524a-3p
- hsa-miR-1303
- hsa-miR-197-3p
- hsa-miR-6801-5p
- hsa-miR-4797-5p
- hsa-miR-362-3p
- hsa-miR-6810-5p
- hsa-miR-5011-5p
- hsa-miR-3155a
- hsa-miR-3941
- hsa-miR-548e-3p
- hsa-miR-377-3p
- hsa-miR-3684
- hsa-miR-633
- hsa-miR-8485
- hsa-miR-3155b
- hsa-miR-1323
- hsa-miR-6857-5p
- hsa-miR-182-3p
- hsa-miR-5582-3p
- hsa-miR-6867-5p
- hsa-miR-1267
- hsa-miR-4789-5p
- hsa-miR-4435
- hsa-miR-216b-5p
- hsa-miR-5587-5p
- hsa-miR-329-3p
- hsa-miR-4271
- hsa-miR-588
- hsa-miR-6780b-5p
- hsa-miR-4260
- hsa-miR-944
- hsa-miR-190a-3p
- hsa-miR-4734
- hsa-miR-5007-5p
- hsa-miR-450a-2-3p
- hsa-miR-744-3p
- hsa-miR-410-3p
- hsa-miR-5692a
- hsa-miR-548f-3p
- hsa-miR-4781-3p
- hsa-miR-2110
- hsa-miR-5002-5p
- hsa-miR-484
- hsa-miR-4789-3p
- hsa-miR-548aa
- hsa-miR-6855-5p
- hsa-miR-6763-5p
- hsa-miR-6716-5p
- hsa-miR-548ar-3p
- hsa-miR-335-5p
- hsa-miR-6501-5p
